Disease: hypogonadotropic hypogonadism 5 with or without anosmia
Species: Homo sapiens
Database: Alliance of Genome Resources disease annotations
Description: A hypogonadotropic hypogonadism that is characterized by autosomal dominant inheritance and has material basis in heterozygous mutation in the CHD7 gene on chromosome 8q12.
Identifier: DOID:0090084
Synonyms: HH5
Parent terms: is a autosomal dominant disease; is a hypogonadotropic hypogonadism
Evidence codes: IAGP association of genotype and phenotype

Associated genes (1):
- CHD7 (chromodomain helicase DNA binding protein 7): implicated, IAGP
